microRNA set: GO0050727 regulation of inflammatory response
Species: Rattus norvegicus
Database: miEAA, miRWalk GO mature

microRNAs (1):
- rno-miR-127-3p
